# adaptive immune response

Organism: Homo sapiens
Source: miEAA, miRPathDB GO Biological process mature

microRNAs (4):
hsa-miR-21-5p hsa-miR-503-3p hsa-miR-146a-5p hsa-miR-223-3p
